# BL1578 (MCM8)

Organism: Homo sapiens
Source: Harmonizome dataset NURSA Protein Complexes
Set type: protein complex
Association: protein-protein complex associations by identification of protein in complex recovered using IP-MS
Measurement: protein complex by immuno-precipitation followed by mass spectrometry

Genes (165):
KIF2C, RFC3, DIAPH1, FASN, DSP, ANXA1, KIF22, DLAT, PDCD10, TUBB6, RACGAP1, EIF4A3, HROB, MMS19, CCT5, MCM8, HSP90AA1, EEF1A2, HECTD3, DDX17, GCN1, GAPDH, XPO1, KHSRP, ACTC1,
DNM2, CSRP1, RBBP4, GTF2IRD2B, DIAPH3, AHSA1, HSPD1, NACA, RPLP0, TUBB, EIF4A1, FHL3, ACTB, CASP8AP2, HSP90AB1, DDX39A, ACTG2, PARP1, SMC3, HNRNPU, MKI67, LMNA, HNRNPK, ACTG1, PCBP2,
KPNB1, GPI, RAVER1, MAD1L1, TOP2A, HAGHL, CSE1L, PHGDH, RUVBL2, RARS1, USH2A, TRIM28, HSPA5, NIBAN2, DAZAP1, CCT8, HRNR, SFPQ, MTA2, TUBA3E, PSME3, YWHAZ, PTBP1, WDR43, DNM3,
HNRNPM, PRDX1, UBAP2, CCT4, COPB1, YWHAE, HCFC1, CAPG, TUBA1B, GTF3C5, TUBB7P, HSPA8, CCAR2, CAND1, FHL2, NUDC, DDX5, PCBP3, EEF1A1, CLASP1, AIP, POLR1C, MCM9, NUMA1, MYH9,
TOP2B, WRNIP1, IQGAP1, PCBP1, HLTF, TUBB2A, MARS1, HSPA6, RANGAP1, EIF4A2, SEPTIN2, VCL, CKAP5, POLR1A, TRIP13, VIM, TUBB4B, GTF2I, TPX2, DDX52, DOCK9, RFC2, HSPA1L, HSPA2, MATR3,
U2AF2, NOLC1, CNOT1, CCT2, XRCC6, SEPTIN9, PUF60, ANO5, RBBP7, HSPB1, C4B, MSH2, SMC2, RPA2, IGFBP3, PABPC4, IFIH1, ACTBL2, RCOR1, KDM1A, GALNTL6, SMC4, HSPA1B, PPP1CB, LRIT1,
MLKL, TCOF1, KIF23, WDR5, HDAC1, POLDIP3, HSD17B4, EPRS1, TARDBP, TUBA1C, YWHAB, DCD, CNOT9, CACHD1, NONO
